polyamine catabolic process
Candida albicans SC5314, Gene Ontology annotations

The chemical reactions and pathways resulting in the breakdown of polyamines, any organic compound containing two or more amino groups.

Identifier: GO:0006598
Synonyms: polyamine breakdown; polyamine catabolism; polyamine degradation
Parent terms: is a polyamine metabolic process; is a biogenic amine catabolic process
Aspect: biological process
Evidence codes: IBA biological aspect of ancestor

Genes annotated directly (1):
- CAALFM_CR04870CA (uncharacterized protein): involved in, IBA
